# ML006

Organism: Homo sapiens
Source: Probes & Drugs

Targets (6):
- FTL (ferritin light chain): biochemical pActivity 4.5
- NPSR1 (neuropeptide S receptor 1): biochemical pActivity 5.0
- LMNA (lamin A/C): biochemical pActivity 4.65
- RORC (RAR related orphan receptor C): biochemical pActivity 7.05
- TSHR (thyroid stimulating hormone receptor): biochemical pActivity 5.2
- MAPT (microtubule associated protein tau): biochemical pActivity 4.5
